Organism: Danio rerio
Source: Gene Ontology annotations
Aspect: biological process
Evidence codes: IBA biological aspect of ancestor

Genes annotated directly: involved in, IBA (8):
syt2a syt5b syt1a syt13 syt11b syt2b syt11a syt7a

GO term: calcium-dependent activation of synaptic vesicle fusion
The regulatory process by which increased cytosolic calcium levels lead to the the fusion of synaptic vesicles with the presynaptic active zone membrane by bringing primed synaptic vesicle membrane into contact with membrane presynaptic active zone membrane.
Identifier: GO:0099502
Parent terms: is a positive regulation of synaptic vesicle fusion to presynaptic active zone membrane; part of synaptic vesicle exocytosis
